Organism: Homo sapiens
Source: miEAA, NPInter mature

microRNAs (3):
- hsa-miR-106b-3p
- hsa-miR-145-3p
- hsa-miR-5195-3p

microRNA set: ADAMTS2
